Organism: Mus musculus
Source: CellMarker 2.0
Tissue: Sciatic nerve
Condition: normal

Marker genes (1):
- Isl1 (ISL1 transcription factor, LIM/homeodomain): experiment (PMID 32994417)

Cell type: Neuron, Sciatic nerve
Cell Ontology: CL:0000540
Papers: Satellite glial cells promote regenerative growth in sensory neurons. Nature communications 2020 (PMID 32994417)
